Organism: Homo sapiens
Source: GenCC gene-disease validity submissions

Genes (1):
- COX8A (cytochrome c oxidase subunit 8A): limited (autosomal recessive, Ambry Genetics)

Disease: mitochondrial complex IV deficiency, nuclear type 15
Identifier: MONDO:0033650
